Disease: thrombophilia
Species: Rattus norvegicus
Database: Rat Genome Database disease ontology annotations
Description: A blood coagulation disease that is characterized by an increased tendency to form clots.
Identifier: DOID:2452
Synonyms: hypercoagulabilities; hypercoagulability; hypercoagulability state; thrombophilias
Parent terms: is a blood coagulation disease
Child terms with annotated genes: X-linked thrombophilia due to factor IX defect (1); heparin cofactor II deficiency (2); thrombophilia due to activated protein C resistance (4); thrombophilia due to HRG deficiency (1); thrombophilia due to thrombin defect (5); thrombophilia due to thrombomodulin defect (1); thrombotic thrombocytopenic purpura (13); disseminated intravascular coagulation (18); prothrombin deficiency (6); protein S deficiency (5); antithrombin III deficiency (3); protein C deficiency (6); X-Linked Thrombophilia due to Factor VIII Defect (1); Hereditary Thrombophilia (2)
Evidence codes: IDA direct assay; ISO sequence orthology; ISS sequence or structural similarity

Genes annotated directly (21):
- Acta2 (actin alpha 2, smooth muscle): ISO from ClinVar PMID:25741868
- C3 (complement C3): treatment, ISO PMID:15986360
- C5 (complement C5): treatment, ISO PMID:15986360
- Cbs (cystathionine beta synthase): ISO from ClinVar PMID:25741868
- Cd46 (CD46 molecule): ISO PMID:23042280
- Eif2s3 (eukaryotic translation initiation factor 2 subunit gamma): ISO from ClinVar PMID:25741868
- F13a1 (coagulation factor XIII A1 chain): ISO from CTD
- F2 (coagulation factor II, thrombin): IDA PMID:21232185; ISO from CTD PMID:16628723
- F3 (coagulation factor III, tissue factor): ISO PMID:15961065
- F8 (coagulation factor VIII): ISO from CTD PMID:16628723
- Fga (fibrinogen alpha chain): ISO PMID:10910940; ISO from CTD PMID:8473507
- Habp2 (hyaluronan binding protein 2): ISO from CTD
- Kcna1 (potassium voltage-gated channel subfamily A member 1): ISO from ClinVar PMID:28492532
- Mthfr (methylenetetrahydrofolate reductase): ISO PMID:16570355; ISO from CTD PMID:17493413
- Plg (plasminogen): ISO PMID:8392398
- Proc (protein C, inactivator of coagulation factors Va and VIIIa): ISO PMID:24189967; ISO PMID:2437584; ISO PMID:7881411
- Pros1 (protein S): ISO from ClinVar PMID:25741868
- RT1-Ba (RT1 class II, locus Ba): treatment, ISO PMID:23454623
- Serpina10 (serpin family A member 10): ISO from CTD PMID:15461625; ISO PMID:15461625
- Serpind1 (serpin family D member 1): ISO from CTD PMID:2214444
- Thbd (thrombomodulin): ISO from CTD PMID:12139752; ISS from MouseDO

Further genes annotated to more specific terms (30):
- Oxt (oxytocin/neurophysin I prepropeptide)
- Clcn2 (chloride voltage-gated channel 2)
- Pc (pyruvate carboxylase)
- Pkd1 (polycystin 1, transient receptor potential channel interacting)
- Adamts13<em1Soar>
- Ap4m1 (adaptor related protein complex 4 subunit mu 1)
- Il10 (interleukin 10)
- Gp6 (glycoprotein 6)
- Vwf (von Willebrand factor)
- Cd36 (CD36 molecule)
- Serpine1 (serpin family E member 1)
- Atp6ap1 (ATPase H+ transporting accessory protein 1)
- Ggcx (gamma-glutamyl carboxylase)
- Il6 (interleukin 6)
- F7 (coagulation factor VII)
- Col2a1 (collagen type II alpha 1 chain)
- F9 (coagulation factor IX)
- Elane (elastase, neutrophil expressed)
- Hrg (histidine-rich glycoprotein)
- Tnf (tumor necrosis factor)
- Eif4g3 (eukaryotic translation initiation factor 4 gamma, 3)
- F10 (coagulation factor X)
- RT1-Bb (RT1 class II, locus Bb)
- Adamts13 (ADAM metallopeptidase with thrombospondin type 1 motif, 13)
- F5 (coagulation factor V)
- Tfpi (tissue factor pathway inhibitor)
- Serpinc1 (serpin family C member 1)
- Mapk10 (mitogen activated protein kinase 10)
- Cfi (complement factor I)
- Plat (plasminogen activator, tissue type)
